# COL4A3BP

Organism: Homo sapiens
Source: miEAA, miRTarBase mature

microRNAs (84):
- hsa-let-7f-2-3p
- hsa-miR-1185-1-3p
- hsa-miR-1185-2-3p
- hsa-miR-1224-3p
- hsa-miR-1260a
- hsa-miR-1260b
- hsa-miR-1273h-5p
- hsa-miR-1293
- hsa-miR-1305
- hsa-miR-149-3p
- hsa-miR-1911-5p
- hsa-miR-194-5p
- hsa-miR-204-3p
- hsa-miR-30b-3p
- hsa-miR-30c-1-3p
- hsa-miR-30c-2-3p
- hsa-miR-3122
- hsa-miR-3174
- hsa-miR-34b-3p
- hsa-miR-3614-5p
- hsa-miR-363-5p
- hsa-miR-3689a-3p
- hsa-miR-3689b-3p
- hsa-miR-3689c
- hsa-miR-3689d
- hsa-miR-377-5p
- hsa-miR-379-3p
- hsa-miR-3913-5p
- hsa-miR-411-3p
- hsa-miR-4276
- hsa-miR-4436a
- hsa-miR-4483
- hsa-miR-450a-1-3p
- hsa-miR-455-3p
- hsa-miR-4646-5p
- hsa-miR-4691-5p
- hsa-miR-4700-3p
- hsa-miR-4716-5p
- hsa-miR-4726-3p
- hsa-miR-4728-5p
- hsa-miR-4747-5p
- hsa-miR-4795-5p
- hsa-miR-490-3p
- hsa-miR-5000-3p
- hsa-miR-5008-5p
- hsa-miR-5011-5p
- hsa-miR-515-5p
- hsa-miR-5190
- hsa-miR-5196-5p
- hsa-miR-519d-5p
- hsa-miR-519e-5p
- hsa-miR-548as-3p
- hsa-miR-5581-3p
- hsa-miR-5695
- hsa-miR-6086
- hsa-miR-629-3p
- hsa-miR-6499-3p
- hsa-miR-6500-3p
- hsa-miR-6513-5p
- hsa-miR-6516-5p
- hsa-miR-660-3p
- hsa-miR-660-5p
- hsa-miR-6721-5p
- hsa-miR-6745
- hsa-miR-6748-5p
- hsa-miR-6749-3p
- hsa-miR-6756-5p
- hsa-miR-6766-5p
- hsa-miR-6769a-5p
- hsa-miR-6769b-5p
- hsa-miR-6779-5p
- hsa-miR-6780a-5p
- hsa-miR-6785-5p
- hsa-miR-6788-5p
- hsa-miR-6792-3p
- hsa-miR-6799-5p
- hsa-miR-6807-5p
- hsa-miR-6851-5p
- hsa-miR-6883-5p
- hsa-miR-7106-5p
- hsa-miR-7847-3p
- hsa-miR-7851-3p
- hsa-miR-7977
- hsa-miR-887-5p
